Organism: Drosophila melanogaster
Source: FlyBase phenotype annotations (phenotypic class, or the anatomical structure affected)

Genes whose perturbation gives this phenotype (1):
- rut (rutabaga): Adcy1<rut-1> PMID:10756069

Phenotype: dense body
Synaptic ribbon at a neuromuscular junction.
Identifier: FBbt:00005815
Synonyms: NMJ synaptic ribbon
Parent terms: is a cell component; part of neuromuscular junction
